Organism: Homo sapiens
Source: Rat Genome Database disease ontology annotations
Evidence codes: IEP expression pattern; ISO sequence orthology

Genes annotated directly (5):
- CAT (catalase): IEP PMID:20372767
- CD40 (CD40 molecule): IEP PMID:18050371
- CD40LG (CD40 ligand): IEP PMID:18050371
- IFNG (interferon gamma): ISO PMID:3139020
- RIPK1 (receptor interacting serine/threonine kinase 1): IEP PMID:20368033

Further genes annotated to more specific terms (19):
BMP4, MIR19A, HEPHL1, IL1A, DNMT1, CCL20, TLR9, MMP2, CCR5, IL2, FLG, MIR155, CCR6, IL18, TLR2, TP53, CDKN1A, DNMT3B, TLR4

Disease: lichen planus
A lichen disease that is located in skin, located in tongue or located in oral mucosa, which presents itself in the form of papules, lesions or rashes.
Identifier: DOID:9201
Synonyms: lichen ruber planus; lichen rubra planus
Parent terms: is a lichen disease
Child terms with annotated genes: Lichen Planus Follicularis (1); Oral Lichen Planus (18)
